# THAP12 (THAP domain containing 12)

Organism: Homo sapiens
Source: ChEA3 tissue library, fibroblast
Content: genes co-expressed with the factor in samples of this tissue

Co-expressed genes (300):
DEK, BAZ1B, U2SURP, NSD2, XPO1, UBA2, NCAPH2, CPSF7, TOPBP1, TMPO, NEMP1, NUP153, CKAP2, AC091304.1, CTD-2031P19.4, RPL41P5, IPO7, RAD21, PURB, SMCHD1, SUPT16H, NUDT21, KPNB1, TASOR2, PDS5A,
FANCI, SRSF1, TOP2A, TRAPPC8, SSRP1, ZNF664, DHX9, MCMBP, NCAPD2, STRN, ICE1, ANLN, PRKDC, FIGNL1, IFRD2, RP11-438E8.2, HNRNPU, IPO5, ZBTB2, DDX6, CCDC91, LMNB2, RGPD3, XRCC3, AHCTF1,
DDX21, CRKL, RPS20P1, MCIDAS, BRIP1, NUCKS1, ETF1, TCF19, POLQ, HNRNPK, POM121, CDC25A, CANX, CDCA7, SF3B3, MCM2, NDC1, HDGF, DHFR, ZDHHC20, PPP4R2, EXO1, LMBRD2, HAUS6, SACS,
RACGAP1, UBE3C, RBL1, OR6K1P, JPT2, RIF1, CKAP5, CSDE1, MLEC, CSE1L, HSPA9, SENP3, SUZ12, HNRNPL, WDR82, EIF4G1, SOCS4, ERBIN, ZFP91, DPY19L1, RAD23B, LPGAT1, NUP205, RFWD3, STT3B,
RLIM, USP1, NUP155, ERCC6L, SOAT1, NUFIP2, HMGB1P10, FEN1, ALX1, TNPO1, SMC2, H1-0, OPA1, MCM4, FOXG1, CBX1, PANK3, MFN2, KNTC1, RBBP8, HASPIN, CHTF18, NCKAP1, PTPRJ, RABEP1,
CEP55, AKAP10, E2F1, ADIPOR2, BNC1, CTNNAL1, TOP3A, RP1-152L7.8, PNN, RRM1, CEP120, YAP1, ATP13A3, ATP5MGP2, KPNA4, XPO6, SP3, DDX11, ATAD2, NCAPG2, TOMM70, AC243587.1, HMGN2P5, KIF11, CDCA5,
DDX17, USP34, AGPS, HEATR1, TRIP12, POLA1, LMNB1, CEP192, FBXO45, STOX1, MTMR12, DIS3L2, PPP1CC, TM9SF3, UBE2D3P1, PPP1R3D, ARPP19, SNRNP200, HIRA, WDR76, TCEANC2, CTD-2318O12.1, MTA2, IPO8, KNL1,
CIP2A, TICRR, BMAL2, RP11-310H4.6, PPP4R3A, CAB39, SMC4, FOXM1, ODC1, MET, PLK4, CENPI, RANBP2, XRCC5, NSD1, EP400, NR1D2, RBM27, SPAG9, SERBP1, ECT2, FJX1, UHMK1, RECQL4, NUP160,
XPOT, USP10, PAFAH1B1, HLTF, WWC1, PPP4R1, PPFIA1, PIP5K1A, XPO4, MAPK1, PRC1, PABIR2, NUP133, TRIO, PBRM1, YBX1, NRIP1, NUP50, RPL4, RP11-419L20.2, AIDA, URB2, POLE, EPC2, ICMT,
USP24, KIF5B, UTP20, FBXW11, GMPS, RTTN, FAM199X, MASTL, RBM12, RRP1B, EEF1G, ARHGAP11A, SMC1A, TOMM20, PPIAP20, CCT6A, KLHL15, NOTCH2, DNA2, CDCA7L, RP1-96H9.5, RP11-34P1.2, DHX15, CSAG1, DDX3X,
MYBL2, ZBTB18, MAGEA3, DNAJC2, MCM10, FXR1, DEPDC1, AMH, QSOX2, TSR1, PRPF38AP2, RPL6, ILF3, STAG1, ATL2, AFG3L2, CBX3, FAM91A1, ANAPC1, CDK2, ARFGEF2, SLCO1B3, MTX3, ATP11B, GINS1,
NAA50, PTPN11, NUP98, NR2C2, RASSF8, DCLRE1A, ZFYVE9, ZNF367, MTPN, ABCE1, GEMIN5, DDX12P, KHDRBS1, SHCBP1, RP11-673C5.1, OXSR1, NCAPG, MED13, TMED8, APH1A, RP11-551L14.7, SPECC1L, CHD4, FAM20B, DTL
